Compound: 2-tert-Butyl-4-methoxyphenol
Species: Homo sapiens
Database: DSigDB
Evidence: PubChem bioassay activity

Targets (1):
- NR1I2 (nuclear receptor subfamily 1 group I member 2): Potency 50.1187 uM
